Organism: Homo sapiens
Source: Harmonizome dataset Roadmap Epigenomics Histone Modification Site Profiles
Set type: histone modification site profile
Association: gene-histone modification site profile associations by modification of histone near gene in cell or tissue
Measurement: histone DNA-binding by ChIP-seq

Genes (2164):
LRRCC1, VPS50, OSBP2, WASHC5, PMEL, GREB1L, GTSE1, HEMK2, PPTC7, P2RX6P, ARL10, FEN1, NMI, CC2D1A, CCND1, RELA, AMZ2P1, HAL, PDIA6, ITGB2, QARS, HACL2, ANKRD31, KIF15, CENPO,
BCCIP, MORN2, MRPL47, MIR152, LANCL1, DUS1L, ACOX2, IFT22, CMTM2, DHTKD1, PLD6, DYNLL1, MIR125A, ARPC1B, APOBEC3C, PGLYRP2, PDCD10, DARS2, CMPK2, CELSR3, HTRA2, ENPP4, LRRK1, H2AC25, NIPAL1,
DNER, C1orf53, PRRC2B, CR1L, MGC72080, ANKRA2, ERLIN1, LINC00652, C16orf86, FREM2, FAHD1, FCHO2, NCR3LG1, POLR3F, PIAS2, NDP, PSMC4, MCM8, PRECSIT, GUSBP5, CRACR2B, EEF1A1, RFNG, KCP, CLTA,
HPN, CNTF, H2AC11, FAM81A, CLYBL, LRP4, ATP9B, PPP1R42, LARS2, PLCL1, NOC2L, CENPL, INSR, CERCAM, LINC00482, ING4, MTMR4, NTM, GRM8, ANAPC2, CDPF1, RPA1, NOL9, CD274, MBD5,
PGAM1, OIP5, PREX2, MIA2, CSTPP1, ALG12, RGS19, NQO1, ADAT1, MIX23, ORMDL3, BATF2, CGN, GOLPH3L, RBL1, H4C3, KBTBD8, C22orf39, GPRC5C, FASN, LYSMD2, ALDH3A2, QPCT, CILP, PMM2,
LOC100287015, CFAP221, PKN1, BCL7B, COL9A3, ANAPC11, PPIL1, FAM156A, FIZ1, EIF2B1, NAT9, MAP1LC3B, HSD3B7, LOC339529, H2BC9, MIR4645, IDO2, BEND6, FRMD8, PDSS2, EMC2, PGM2, CES4A, FUZ, LDLRAD1,
GMDS, EGR1, ANKHD1-EIF4EBP3, PTMS, DDR2, MAP1S, NSMCE4A, MPPE1, ANO4, MPV17, PRKACB, MTUS1, LRRTM3, RHBDL2, MIR2052, RASGRP3, PIGK, LGR5, ITGB7, CASP1, NDUFA13, ACADVL, FAF2, RBM6, POLE4,
HDHD2, IFI27L2, C15orf40, NOP9, CYP2U1, LYSMD1, AMIGO1, MED31, MIR3120, BLTP2, ECM2, CDKAL1, POLD3, NFXL1, CMAHP, BCAS2, RGL2, KLHL26, HNRNPUL1, IGFBP6, RAB3C, LYAR, IL20, HSP90B3P, JMJD4,
MON1A, MIR497HG, MIR3944, HOTTIP, HCCS, EIF6, HGS, INPP5J, P4HA3, IGHMBP2, PLAAT5, RALGAPA2, ACAD8, ARTN, MCEE, CHD1, CASC3, MTRR, NSUN5, GBP5, ANKRD29, OTULINL, MIR4679-2, PPIF, ATG3,
MARCKSL1, PRP4K, ADTRP, IFT20, BET1, NSMCE2, MIR3652, SLC33A2, GALNT12, BUB3, HYI, DBIL5P, RBP1, ENSA, DSTYK, ARMCX5, MOXD1, DNAJC27-AS1, ATP8B1, GLOD4, FAM184B, CHTF18, NUDT1, ARL16, MKS1,
NEURL4, HDHD3, ATP1A2, MCC, FHIT, MIR3926-2, MIR4519, MIGA2, LOC100128531, EMC8, PROK2, LTO1, MMACHC, RHOT2, MIR623, HLTF, PGAP3, PES1, MAP2K7, KIAA0408, IFNE, QRFP, NPC1, MIPOL1, PEBP4,
PTPN22, GANAB, MITD1, LYL1, GPR137C, ERMN, LINC01816, DSCC1, LOC389705, LAMA3, FBXO8, ERP29, IDUA, INGX, PIM2, PQBP1, QTRT2, ABCA12, ISL1, PHYHIPL, PLEKHJ1, LINC00313, CHMP1A, LINC00160, MIR3615,
PBXIP1, FAHD2A, ATP6V1H, EPDR1, RCBTB1, BSDC1, FLJ36777, DERL2, C1QTNF6, GPN3, MTO1, C4orf33, GABRA2, DNALI1, NPTX1, CNGA3, PTPN3, MRPL9, MCM10, GPR20, GDPD5, KCTD19, PCOLCE, FHIP1B, INO80,
NAGPA, ADH4, EPB41, CREG2, MEX3B, LOC653653, NUP93, RTL6, CA11, MIR3926-1, P3H4, MIR128-1, ATP5PD, IFT81, L3HYPDH, MCPH1, CD8A, GSTA7P, NACC1, DBI, BCL2L11, MRPL46, CACFD1, MMAB, ARL2-SNX15,
EXOC6, HELZ2, CYB5R2, ACTR10, MED6, TIMM29, CCNB1, ENPP2, OPA1, LINC01600, SANBR, GPR83, GFOD1, KRT16, NOP14-AS1, LOC339807, ADAM15, BTC, PSMC5, NDUFAF8, NFE2, GPNMB, DNAJB14, MPP1, KIAA1143,
ENKD1, NMD3, KIF20A, JAML, KCNK13, FBLIM1, DNAAF11, AFG3L1P, MATCAP1, CCNF, CHD9, EID3, ADISSP, CYP39A1, TLCD3A, PDIK1L, PPIL3, HSD17B2, PHF8, BATF3, LOC100505918, EVA1C, LOC100506469, PRSS50, RHEBL1,
LOC285626, KCNN2, C5orf34, FKBP3, RCAN3AS, MIR103B2, CNTNAP4, GAMT, CARD16, MT1X, MFRP, BRD1, RBM34, DGKI, CNPY4, NDE1, CLCN4, EML1, EPB41L3, LOC440700, PACRGL, DSTN, GAK, PCCA, BMP6,
ARMCX5-GPRASP2, FRS3, CCNDBP1, CAPNS1, C18ORF21, COPS6, IFI44L, DCAF15, CHAC2, FAM185A, ARHGAP26, NUP214, GTF3C3, NDUFB7, MFAP1, MAK16, RIN3, ARL6IP1, BSN-DT, PCDHGB4, DONSON, LOC100128714, PFKM, DPY19L3, HMGN2,
CTU1, LOC148413, LINC02908, LOC100499484, MIEF1, EFCAB12, JPH1, ARK2C, ALDOA, PRSS27, MYOCD, H2BC6, CCT6A2P, LOC401463, LRRC23, GRIK1, DPH6, CAVIN4, RIDA, COX4I1, MAP2K6, NEGR1, P2RY6, GNG10, RBFA,
EIF3K, ARMH4, NUTF2, ALPK2, ORM1, AMDHD1, MFSD8, PRDX6, NDUFB9, MIR484, MTERF3, PALM2AKAP2, MXD1, CCDC97, ARID3B, AP3S1, RNU11, LSM1, LZTR1, AP3M1, PAPSS2, AGTPBP1, GCLC, PAIP1, MIR92B,
KIAA1549, CLIP2, GAA, OSBPL2, LINC00486, LINC00235, KLF5, ONECUT1, LEFTY2, CEP76, EXOSC6, LSM7, KLHL32, PROK1, NTHL1, ADCK5, MON1B, MIR155HG, DCPS, PCP4L1, MIR210HG, BRIP1, MIR3684, DNAJC10, C5orf52,
PLIN3, ELMOD2, NOXA1, DBX2, MICAL1, GGCX, CLMB, FAM201A, MRPS12, LOC100506895, MED29, LOC645434, ELP1, COL8A2, RPPH1, OLA1, PTGDR, CEP104, CHLSN, GAREM1, LINC00471, ALG5, NR3C1, DNAAF19, FBXL18,
MICALL2, NNAT, MBL2, ARHGEF18, ISM1, PHYKPL, MOAP1, NR2F2, DLL3, CLPTM1L, GPAT3, PGBP, AHCY, RFTN1, ODR4, NOL4, ERMARD, BRPF1, ANKRD39, COCH, BCKDHA, ANKRD49, COMMD8, MMAA, JCAD,
NKRF, MCUB, CCDC9, GIN1, PODXL, ARPC4-TTLL3, HEATR1, EXOC6B, HERC3, GFRA2, NFYA, DDO, MIGA1, DPY30, ELP4, PLCB1, KATNAL2, APOBEC3B, PIP5K1A, DDX51, PHACTR4, ISLR2, CSF3R, BRCA2, PLAT,
CUTA, MDGA1, PATJ, CDCA5, CHCT1, POMT1, CCDC121, PAXIP1, MAP6D1, GEMIN8, ENO4, ACAD10, LINC01963, BBS12, ING3, RNF214, LEO1, MROH8, PLD3, FASTKD3, BTBD6, H3C7, DYRK3, INKA1, PPP4R1L,
RAP1GAP, TSLIG3B, KAT5, PRR7, NIPAL2, INIP, CXXC4, FUBP3, MCRIP1, IDH3B, MEOX1, F10, ALG8, CDT1, MIR23AHG, MCMDC2, APH1B, PTPRQ, SLC67A2, PHF10, INTS15, CECR2, AMZ2, GPR158, DCK,
ATF6B, DNAJC28, GRIN3A, CRIP3, GFER, F11R, GALNS, PPP2R5C, RFXAP, UQCC6, HELLS, NEK4, PEX11G, MIR4796, BRF1, MIR4797, PAK1IP1, LINC03042, GPATCH4, ARRDC1, ABCA17P, BCDIN3D, MTX3, MIR942, PGAM5,
RBM42, CCDC61, GBF1, DCAF4, ARAP1, OGN, MAN2B2, ACSF2, OLFML2B, KAT2A, NINJ2, HNRNPL, PAF1, COMMD2, LIN7C, PKP3, PLEKHG5, LOC100499194, ANGEL1, CFAP119, FHAD1, ARMC6, RBM18, CCNL2, DNAJB2,
MIR933, KLHDC1, DHX40, IL31RA, MAP3K10, PHTF1, C20orf96, PARP14, MRPL12, ALG11, NCOR1, MLC1, KPTN, PRPF40B, CREB5, PHLDA2, HINFP, ABITRAM, CFAP91, CHMP4C, LRRC36, PLS1, HYCC2, FREM3, APBA3,
ALDH1L1, HOXA10-HOXA9, CCN3, LOC153684, PEX3, PIGZ, MIR611, NLGN3, DDX23, POLL, MAD2L2, FGF14-IT1, KRT23, MIR3185, METAP1D, PABPC4L, LYVE1, AP5S1, GRP, MIR1284, CHMP5, MIR4658, CTU2, COL23A1, GOT1,
ISY1, NFKBIB, PFN4, ESM1, MGMT, DOK4, FPGT, KIF11, LAMTOR4, LYRM9, CYFIP1, HECTD2, DHRS11, PACS1, DYRK4, GINS4, POLR2I, CCDC171, EIF5B, ATP6V0E2, PCBP1-AS1, EPOP, EXO5, LOC100128398, HSD3B1,
PHF20, LOC648987, H2BC10, PPP1R9A, MAPK6, AMER2, PLEKHG3, ATXN7L2, KDR, ACTR3C, H2AC17, SLC49A4, PYY, CAPS, PDZD9, NDUFB3, DDX60, CEP250, LOC100289650, MLLT6, CENPU, ALAD, MED23, FIRRM, DTNBP1,
LBX2, MPV17L2, HK2, MIR1258, HAX1, ATP8B2, PGM2L1, EIF3D, APEH, DNAJC22, PALB2, CYCSP52, ELAVL2, HILPDA, IL40, KCNS3, DCTD, MUTYH, FAM53A, MIR199B, DEPDC1B, FOXN2, ASNSD1, LOC100288846, DLX3,
MIR4680, EPHA1, FAM216B, ACP3, NAGS, MPND, RARG, NKX3-2, ACOT7, LUZP6, HNRNPA1L2, CIMIP2C, GLIPR1L2, CHN1, LRFN3, PTGR1, CENPA, CTSK, ANAPC16, JKAMP, AURKA, C1orf74, DHRS12, KLHL25, RND1,
HAGH, IL12B, GPR161, QTMAN, CTSC, ASXL3, OXCT1, FDXACB1, HEMK1, LOC644145, NARS2, RASSF10, ARPIN-AP3S2, NOC4L, NIF3L1, DPCD, RECQL5, CBX8, YJU2, METTL1, FMO4, NUBPL, LCA5, POLQ, ME1,
ROBO2, FRK, OPLAH, BACE1, POLR1D, FAM221B, C18orf54, IDI1, FANCF, NAV3, PPCS, GPS1, CLDN4, FHIP1A, CABCOCO1, NDUFB8, RAMAC, OSGEPL1, GMEB1, DNM3, MATN3, CEP131, NOC3L, KIAA1958, ANKS3,
COQ2, GALNT3, LINC00612, MISO1, CXADR, ELP2, ARV1, CENPH, RAMP1, MIR92A1, LDLRAD2, SACK1A, CD1D, AQP11, NCEH1, CYP4V2, ECI1, CADM2, PCK2, MIR3154, ADAM23, C2orf42, FZD3, ACTR6, PTRHD1,
IL13RA2, GTF2IRD1, INPP5F, INCA1, PMEPA1, MIR198, DHX38, CFDP1, HSPB6, ISG15, GJB2, KIF16B, CFAP418, CLN8, MACROD1, MARK2P9, NSMAF, MIR3198-1, NMNAT2, RHBG, NUF2, CDK18, RGMA, CERKL, CHST14,
ZNF875, FLJ30679, DCTN5, KTI12, DEF8, LMF2, CRABP2, MRPS15, COPS5, LMO1, RGS7BP, CACNA1G, PWP1, FRA10AC1, NEFL, ICE1, FN3KRP, NME6, CCDC51, CHRNA5, PTCD3, DYNLRB2, PIGG, RNF25, FAM76A,
LINC02909, IGSF9, MLPH, MRPL22, EFCAB7, ACACA, EVC2, MIR3157, MYB, FBXO47, C5orf22, DXO, RTL8B, PAN2, B4GALT2, PPFIBP1, NUMB, GEMIN7, FAM171A2, CFAP299, LOC150776, PPM1H, MZT1, CFAP68, FLII,
NOL7, MRRF, ALDH6A1, ITGB3BP, KIF18B, DHX34, ATP1B2, MTVR2, DBF4B, DAW1, ISG20L2, ENOSF1, PLOD2, NT5DC2, CCDC180, CORIN, MIR3976, ATP5PO, ASCL1, C1R, ERCC3, PTN, CPT1C, GIPC1, BCL11A,
KCNV1, CNIH1, SPRING1, FKBP11, RBM15B, CEP152, NT5C3A, PCGF2, DBF4, DZIP1L, MCM3AP, LOC100130899, NECAB1, MAP3K6, MED18, HES7, HYKK, MIR99AHG, DDC, MSRB3, LPCAT4, COA4, FBXO31, CEP290, LOC440461,
NDST4, B3GALT6, MRNIP, ALDOC, PHYH, HOXB9, FMO1, CCDC93, ARPC4, ADAM32, ANKS1B, GRK6, RELN, ELMOD1, ASTN2, GNA14, LRRIQ3, KY, PBLD, ECT2L, METTL8, MAP6, MRTO4, DSN1, FAM151B,
HMGB1, CDK10, RARB, MDH2, DNAI2, C19orf47, FAM135A, ALKBH6, GTF2F2, NPB, PRCP, RAB40B, LOC100272217, NME9, MUSTN1, CDNF, PDE8B, AIG1, LOC730101, CLHC1, RAB20, NSUN4, PEX5L, NDUFS1, EPHB2,
MRPL20, PTOV1, PASK, EFHD2, MRPL38, ETV5, DMAP1, RHBDF2, CHST4, KIF9, P2RX7, CYTH2, ADSS1, MIR4526, GNE, IFI16, NCAPH, ATG2A, KANK1, DCAF11, ORC4, EXOC7, IFT52, GALT, CBX7,
RNF150, MTPN, POP1, RPL36, NXF1, KIF3B, HOXA10, ASPHD1, NR1H2, FNDC4, DHFR, NME7, PIP5K1B, MIR4652, ABCA3, PTGDS, MPHOSPH10, IGFBP3, CAMK2N2, RAD18, LINC00473, GPRC5A, DZANK1, GNB1L, P3H2,
CCT6A3P, KRTCAP2, QSOX1, MAN2C1, KCNK12, CTNNBIP1, LOXL4, DTYMK, ACP5, AP2M1, IRGQ, MIR10A, GRIN2A, MFN1, RAET1L, HLA-H, MIR3935, DNAH11, KDM3B, NSL1, FAM219A, CRELD2, CPNE4, C1QTNF7, PSRC1,
FBXO21, MYH10, NUDT19, IL3RA, AASDH, LGMN, IGF2R, NPNT, ARL2, LOC646626, PPM1J, GAB2, HSBP1L1, CCNE2, RFC1, NEK3, COX18, PDCL3, RAB22A, MTHFD2L, HSPBP1, GLS2, IMPA2, MRPL21, MBOAT1,
CA13, CACNG4, ELMOD3, KDM6B, POLB, RETSAT, ADIRF, CLPTM1, DPP3, BACH1, PHC1, BICRAL, ADCY8, ICAM1, CCDC134, MORF4L1, MIA3, IPMK, APOA5, B3GALNT1, POP7, NLRP14, NDUFAF2, KLHL4, RNLS,
ELOF1, ELP5, ABTB1, MIR3155B, C1QL2, ART5, AQP9, NRBP2, CCM2, GMPPA, IMMP1L, CCDC34, BCAM, OBI1, ACYP2, IMMT, PTPRF, LCMT1, NANP, CCDC184, LOC100505835, KLHL33, DHX57, CDC42SE1, GRIP1,
DUT, C7orf25, CEP70, BCL10, PCCB, DAP, C7orf57, MPI, RBM22, FLT1, MIR1181, IL21R, NUDT8, KLHL3, LIN9, GRAMD1B, ERMP1, PUF60, NRN1L, AMPD2, PRXL2A, MEAF6, CLIP4, CSRP2, ATP6V0A1,
DRG2, MST1P2, RAB11FIP3, KCTD2, FBXO27, GSTP1, KIAA0586, BBS5, FANCI, HES1, MARCHF2, PAOX, NALF1, ATP5MC2, PEX19, MIR365A, CPVL, NAA15, ALDH9A1, ANKRD26, MRM3, GON7, DEMA1, MRPL2, CUEDC2,
H2AC8, CILK1, MRPS11, LIN52, DNAL1, ADORA2B, A2M, P2RY13, POSTN, BCAS3, LPIN3, MAGI1, ARHGAP22, EGFEM1P, AUNIP, NKAPL, MRPL4, FAM216A, DCAF17, CMTM7, ATRAID, ACOT13, NUDT16L1, GNPTG, COL13A1,
LRRK2, EFNA1, AKAP7, H2BC5, LIMA1, H2AC4, GATD1, AHCYL2, NDUFB6, PTGS2, GTPBP10, METTL26, ERLIN2, FBXL19-AS1, COX11, IRX6, CYBC1, RABGAP1, MRPL50, CDK5RAP1, MGAT4A, IGF2BP1, EPN3, PCYOX1L, IL7R,
NCDN, ATAD2B, PLBD1, FLJ42393, CCDC149, EFL1, MIR4779, NAGK, PLAUR, OSR1, LOC400548, HCAR1, MYO19, BTBD10, MIR549A, FANCL, PDCD1LG2, PPP1R7, CARD19, CEP295, BRME1, CCDC43, PRDM1, BAP1, CDKL2,
MPP2, CAPN15, HCST, GAPVD1, DNASE2, IKBKB, NUBP2, CRYGS, MRPS27, FGF1, CEP83, COL11A1, RAD51AP2, AFG1L, ESYT3, ENTPD5, MNS1, MIR605, COG1, ALK, NDUFA9, CADPS2, LOC389033, ATP2C1, RALBP1,
KRTAP27-1, MSX2, RNASE4, PAAF1, MRPS2, ANG, LINC00324, MBD4, HSF2, IL17D, BRAP, DTWD2, IL1RN, BMPER, MIR591, MTX1, CTTNBP2, ESAM, EML6, OPA3, PPDPFL, EPHA6, MIR3160-2, MGC15885, PRDM5,
CARMIL3, OTX1, GPR155, LOC728819, AQP3, LOC643923, JAM2, MIR589, LRRC45, NRG4, EIF2S1, GTF3C5, MLX, ANKS1A, TMEM131L, MRPS9, MIR4657, NAT10, EXT2, BET1L, CHMP4A, GALNT11, NUDT16, ATG9A, F2RL1,
P2RX6, CPT1A, ARHGAP42, EEF1G, C2orf76, LINC00174, CCT4, GIPC2, GPR157, RASSF3, EBI3, OR2F2, MTSS1, BAG1, ARL6IP4, EIF2B5, BLOC1S3, LRRC31, FPGT-TNNI3K, LOC100652768, DNAAF5, CENATAC, PRTFDC1, NCAPD2, MIR107,
LGALSL, NRG1, NDUFAF7, MED9, LCE3A, RITA1, CYP3A5, CERK, RNASEH1, PROSER1, CMTM6, KCNK2, CLLU1, PSPN, MIR4483, ARL6, NT5C, EIF4ENIF1, ARL1, MPP3, LRRC49, ELP6, MET, EFNB2, DCUN1D2,
LINC02817, PPM1L, NELFB, FBXW9, NECTIN1, EPHA5, HSD52, LINC00619, CERS4, MIR34A, DUSP16, FCRLA, PRR19, PNO1, LOC729950, CFAP52, DFFB, CPA1, RANBP3L, CASTOR1, GDAP1, NDUFS8, LOC284837, COL27A1, ANKRD37,
PSMB5, QRFPR, PROX1, GSPT1, DUSP18, CFAP45, PENK, EDNRA, RBIS, NDUFB5, NDUFA6, FBXO45, PIGW, PPWD1, AUP1, METTL25, MCM3, CLSTN1, NRXN3, ANKRD9, HOXA13, RNF166, NPY2R, RACGAP1, ANKRD13A,
BBS1, ASB7, AGK, COPS7A, DEPTOR, NRIP2, CINP, HS1BP3, TMEM273, MOV10, PTP4A1, MVB12A, OCLN, GOLGA1, MX2, PIGB, APRT, PDX1, MRI1, BEAN1, PSMD13, METTL18, NDUFA12, NAALAD2, HERC1,
CDCP2, EFCAB6, CDC25A, MIR1-2, RIT1, NOL11, INTS4, GTSE1-DT, LACC1, DCTN6, LINC00596, TEPSIN, RFC5, ALG6, PDE4B, PARP15, ASB8, POP4, MIR551A, F2RL2, LNX2, DPH7, ADH1C, NAA38, MBTPS1,
FTL, FERMT3, CAMK1D, CCDC15, BIN3, APBB1, PAQR8, ERBB2, NGDN, LMO7, CEP72, AGPAT5, PPP1R13B, GNMT, MTFR2, POLDIP2, HPSE, KCND3, MIR3148, MTIF2, COQ7, DHDDS, CFL1, MIR3651, MLLT11,
CMTM8, PCED1A, NELFA, EPGN, BRINP3, C1RL-AS1, EFNB3, ACMSD, PLEKHM2, DDIT4L, RFX5, NAA60, CYB5R1, ISYNA1, ESRRA, PHF14, AFTPH, CCDC174, OFD1, CASS4, RBFOX2, PKD2L2, INHBE, KLHL18, ROBO4,
LOC100131655, CYRIB, LARGE1, PPP2R5E, PXYLP1, LOC729506, EFTUD2, NCAPG2, LRBA, PRPF6, ARMC10, CYP24A1, PRKAG2, CREG1, PTGER1, LOC100507462, ABCC11, PCDHGC5, CEP192, ANKHD1, FGD4, GBA3, DACT3, PLCD4, INSM2,
FRAS1, ISY1-RAB43, MARVELD1, PABIR1, MSANTD2, COL19A1, RELCH, RETREG1, RASGRP2, DROSHA, FZD7, DHRS1, NOD2, CSNK1G3, RANBP10, MSLNL, LOC100507346, POLG2, EGOT, DRAM1, GLMN, PLGRKT, BBOF1, NKX3-1, AP1S2,
RAB4B-EGLN2, ESR1, GLI4, RICTOR, TMEM267, PDLIM7, GPR18, DLX1, PLAC8L1, GPR176, CD300E, PER3, MND1, METTL14, COQ3, MRPL58, LRWD1, PPIH, MIR210, KCTD8, RNGTT, MST1, ANKRD53, GALC, CDC20,
DEXI, GSTA3, PRLR, GSDMC, PIGP, GZF1, LOC100507564, PET100, MRPS18A, HSP90B1, ADAMTS3, DCUN1D1, PRTG, PIP4K2C, GAL3ST4, PMPCA, GALE, ENPEP, FAU, MIRLET7A1, LINC00574, MSH2, ECSIT, C5orf46, COMP,
RTL10, ANKLE1, BBC3, POLR3D, FARS2, RNF122, FAM167B, MIR4434, GRHL3, HOPX, LINC00111, MAP10, BPHL, NECTIN3, POMK, LOC100505715, GNPDA1, MAGOH, PGM1, H4C11, CD320, FBXO17, RCE1, IDH2, PRELID2,
PCSK7, GPX7, KCTD13, MIR1322, COG8, PSD3, ERBB3, CDC37, CCDC24, COA5, RBM5-AS1, FAM86HP, MYBL1, ETNPPL, NICN1, CFAP107, C1orf198, ABCB11, ARRDC2, DIAPH3, ALG2, KLC4, ANTXR2, GTF2H3, NPM2,
CELF4, KCTD7, PARVG, MAML1, DCTPP1, LRRC75B, NARF, FKBP5, C3orf80, HYAL3, LOC646999, PTCHD4, DNAJC17, RFX3, CCDC39, SLEAR, ARSK, MRPL55, RAB4B, LYPD5, DVL2, HMGN4, DPH1, MRPL51, PRSS35,
R3HDM2, NAA80, MEF2D, NREP, MIPEP, PEX26, NEXN, ROGDI, CAP2, LRRC28, COPE, USF3, PITHD1, NCAPH2, EPB41L5, PPIL6, LOC285740, ITPA, ELOVL4, NCAM2, DOC2A, YWHAH-AS1, CASC15, KIF22, BRF2,
C22orf23, KIAA0319L, MIR548AN, CFAP53, CC2D1B, ACOX3, GLYATL1, NDUFS3, PBK, NOP53, LINS1, H2BC8, PIGS, CYP2S1, KCNQ5, LOC100506178, H2BC26, IWS1, NPHP1, MRPL30, NCAPG, RNF13, GPRC5B, ENPP1, HSPA14,
PCBP1, MIR24-2, CFAP36, CCNB2, EXD3, ATP5MC1, HDAC6, BBS9, MIR150, BLM, PPM1K, EEF2, LOC100130417, PRKRIP1, DDAH1, CYP2J2, C17orf100, PPHLN1, ELOVL7, CPNE8, ALG14, BAG4, PPDPF, PTDSS1, AXDND1,
ERO1B, FXYD1, BFAR, FERRY3, GDF3, RABIF, PGPEP1, NEURL2, REEP4, ECI2, BTN2A1, MIR2110, CFAP144P1, ARPIN, KNOP1, EEF1B2, HACD4, GEMIN4, KNL1, PEX5, RAB2B, RFXANK, COMMD7, FTLP10, PFKL,
FAM161A, EMP3, MAP3K12, CEP55, PHF7, HSD17B14, MRPL52, CYB5D1, PDLIM3, PSIP1, CCDC124, ARAP3, TMEM250, LIPT2, CCDC163, LOC100506023, CMSS1, KRTAP19-3, EEF1AKMT3, NHLRC3, DNAI7, PTGFRN, RFC3, ESRP1, CEP97,
RABEP2, DMAC2, PCOTH, QDPR, LRRC20, DCAF16, MIR4794, RHBDD2, IL12A, APPL1, COA6, LOC100506314, MMP8, MCM7, APEX2, MSRA, COMMD4, EML4, ERAL1, LOC339803, GAS2, CYB561, C1QTNF5, ASPSCR1, GPN1,
ORC2, DOLPP1, INPPL1, KCNMB4, GUCY2EP, LRRC34, SLC75A1, GFOD2, FAM3A, KCNS2, OSBPL7, LINC01550, GRIA1, ASB16-AS1, FAM168A, CATSPERE, EBPL, LYRM4, MIS18A, ENGASE, PNPO, WHRN, IDS, RNF39, ANKRD63,
MIR4776-2, CCDC25, ANKRD44, MEOX2, MIR4276, DYSF, RIGI, CIMIP5, ALKBH4, DNAJC24, CTNNAL1, CBY1, RGS5, CCDC122, GATM, CCDC183, PDZK1, MIR4708, NDUFV3, KPNA2, DPYSL3, ALKBH1, NTN3, CYB561D1, CEBPZ,
C10orf71, PLK4, PCDH10, CHMP1B, CSTF1, GAS5, LGI2, CLDN12, RIMS2, HOXD1, DCDC1, DLG4, OSR2, BBOX1, MTRNR2L3, CRACR2A, NEU1, DEPDC1, APLP2, ANO5, LETMD1, CNPY2, DGKH, RPP25, POLRMT,
KRTAP25-1, C6orf120, BSN, NUSAP1, EEF1D, ACVR1, PTPN4, IGF2BP2-AS1, CAMK1, PRKD1, FDXR, AGT, KIF21A, NPY1R, GALNT18, PGAP1, H4C1, AIRIM, CLDN1, CHCHD6, CMBL, POU6F1, ARFRP1, ABCG1, CDK2,
NTRK3, H3C6, MED7, PDZRN4, MIR3136, C5orf15, RARRES1, MIR505, LOC91450, HIBADH, BTN3A2, PXDNL, EMSY, HAVCR1, NEFH, PCDH7, HMGCL, RCAN3, NOP2, KLHDC8A, ACAD11, BMP3, PSMC2, AP4M1, CARD17P,
FAM222A, COL25A1, DGKG, ROCK1, FBXL9P, TAFA2, GOLM2, GMCL1, OAZ3, NXPH3, TRMO, KRABD3, NINJ1, BRD8, PMAIP1, PTDSS2, HDAC3, LOC100288181, CDA, MIR3160-1, XTBD1, COMMD10, MVK, LOC100507557, ERCC8,
BORA, ARHGEF28, MT1F, BAD, LRTOMT, IL38, OMA1, NKIRAS1, DDX54, RNMT, MATN2, BCAT2, PTGER3, POLR1C, LTB4R, MYO5A, PTH2R, MCM2, LAMA5, MIR4679-1, NDUFA10, KIF19, ACOT8, NUDT9, NFAT5,
CCDC138, RIOK2, MAVS, LOC643733, FRZB, MIMS1, GATB, BRMS1, PPFIBP2, CTAGE1, DAND5, KHDC1, RANBP6, LY6K

Gene set: H3K4me1_Mesenchymal Stem Cell Derived Adipocyte Cultured Cells
